Gene set: TAS2R41
Species: Homo sapiens
Database: Enrichr library BioPlex 2017
Set type: proteins that physically interact with the named protein or belong to its complex
Resource: http://bioplex.hms.harvard.edu/

Genes (14):
- MECR (mitochondrial trans-2-enoyl-CoA reductase)
- SCRN2 (secernin 2)
- CBFB (core-binding factor subunit beta)
- YKT6 (YKT6 vesicular SNARE protein)
- LASP1 (LIM and SH3 protein 1)
- CHRAC1 (chromatin accessibility complex subunit 1)
- PAK1 (p21 (RAC1) activated kinase 1)
- GAMT (guanidinoacetate N-methyltransferase)
- SNX3 (sorting nexin 3)
- THUMPD1 (THUMP domain 1 NAT10 acetyltransferase adaptor)
- FAHD2A (fumarylacetoacetate hydrolase domain containing 2A)
- SYAP1 (synapse associated protein 1)
- ATP5F1B (ATP synthase F1 subunit beta)
- SERPINB1 (serpin family B member 1)
